Organism: Mus musculus
Source: DIANA-TarBase v9

Targets supported by HITS-CLIP (19):
- Zfp36l2 (zinc finger protein 36, C3H type-like 2)
- Rnf19a (ring finger protein 19A)
- Hook2 (hook microtubule tethering protein 2)
- Cnot9 (CCR4-NOT transcription complex, subunit 9)
- Samtor (S-adenosylmethionine sensor upstream of mTORC1)
- Psmc5 (protease (prosome, macropain) 26S subunit, ATPase 5)
- Scd2 (stearoyl-Coenzyme A desaturase 2)
- Dcaf12 (DDB1 and CUL4 associated factor 12)
- Glmp (glycosylated lysosomal membrane protein)
- Srsf2 (serine and arginine-rich splicing factor 2)
- Tmem123 (transmembrane protein 123)
- Nop2 (NOP2 nucleolar protein)
- Il2ra (interleukin 2 receptor, alpha chain)
- F2r (coagulation factor II thrombin receptor)
- Arf5 (ARF GTPase 5)
- Ash1l (ASH1 like histone lysine methyltransferase)
- Nup210 (nucleoporin 210)
- Cmtm4 (CKLF-like MARVEL transmembrane domain containing 4)
- Bcl11b (B cell leukemia/lymphoma 11B)

microRNA: mmu-miR-7669-5p
